osteogenesis imperfecta type 16
Xenopus tropicalis, Alliance of Genome Resources disease annotations

An osteogenesis imperfecta that has material basis in contiguous gene deletion on chromosome 11p11.

Identifier: DOID:0110345
Synonyms: chromosome 11p11.2 deletion syndrome 91.3-KB; OI16; osteogenesis imperfecta type XVI
Parent terms: is a osteogenesis imperfecta
Evidence codes: IEA electronic annotation

Associated genes (1):
- creb3l1 (cAMP responsive element binding protein 3-like 1): implicated via orthology, IEA based on CREB3L1 (Hsa)
